Organism: Dictyostelium discoideum
Source: Gene Ontology annotations
Aspect: biological process
Evidence codes: IBA biological aspect of ancestor

Genes annotated directly (2):
- DDB_G0284731 (hypothetical protein): involved in, IBA
- DDB_G0287103 (timeless family protein): involved in, IBA

GO term: replication fork arrest
Any process that stops, prevents, or reduces the frequency, rate or extent of DNA replication by impeding the progress of the DNA replication fork. Replication fork arrest is one of the 'quality control' processes ensuring that DNA-dependent DNA replication occurs correctly. DNA replication fork arrest during DNA-dependent DNA replication is not known to occur outside of cases where a replication error needs to be prevented or corrected.
Identifier: GO:0043111
Synonyms: negative regulation of DNA replication at replication fork barrier; replication fork blocking; replication fork stalling
Parent terms: is a DNA-templated DNA replication maintenance of fidelity; is a negative regulation of DNA-templated DNA replication
